# PD061302

Organism: Homo sapiens
Source: Probes & Drugs

Targets (5):
- CYP2C19 (cytochrome P450 family 2 subfamily C member 19): biochemical pActivity 4.92
- CYP51A1 (cytochrome P450 family 51 subfamily A member 1): biochemical pActivity 7.16
- CYP2C9 (cytochrome P450 family 2 subfamily C member 9): biochemical pActivity 5.05
- CYP3A4 (cytochrome P450 family 3 subfamily A member 4): biochemical pActivity 4.82
- CYP2D6 (cytochrome P450 family 2 subfamily D member 6 (gene/pseudogene)): biochemical pActivity 5.4
